Peripheral Nervous System Axon Ensheathment (GO:0032292)
Homo sapiens, Enrichr library GO Biological Process 2026

Set type: genes annotated to a Gene Ontology biological process
Resource: http://www.geneontology.org/

Genes (9):
- ADGRG6 (adhesion G protein-coupled receptor G6)
- ARHGEF10 (Rho guanine nucleotide exchange factor 10)
- CNTNAP1 (contactin associated protein 1)
- LGI4 (leucine rich repeat LGI family member 4)
- MYOC (myocilin)
- NF1 (neurofibromin 1)
- PARD3 (par-3 family cell polarity regulator)
- SIRT2 (sirtuin 2)
- SKI (SKI proto-oncogene)
